microtubule organizing center
Bos taurus, Gene Ontology annotations

An intracellular structure that can catalyze gamma-tubulin-dependent microtubule nucleation and that can anchor microtubules by interacting with their minus ends, plus ends or sides.

Identifier: GO:0005815
Synonyms: microtubule organising centre; MTOC
Parent terms: is a cellular anatomical structure; part of microtubule cytoskeleton
Child terms with annotated genes: gamma-tubulin complex (9); centrosome (473); centriole (136); katanin complex (4); interphase microtubule organizing center (4); ciliary basal body (155)
Aspect: cellular component
Further genes annotated only to more specific terms: 526
Evidence codes: IBA biological aspect of ancestor; IEA electronic annotation; ISS sequence or structural similarity

Genes annotated directly (2):
- MARK4 (microtubule affinity regulating kinase 4): is active in, IEA | located in, IEA
- TEKT2 (tektin 2): located in, ISS; IEA

Genes annotated directly: is active in, IBA (28):
- STIL (STIL centriolar assembly protein)
- RAD51D (RAD51 paralog D)
- DCDC2 (doublecortin domain containing 2)
- CCND3 (cyclin D3)
- DCDC2C (doublecortin domain containing 2C)
- LOC132345077 (G2/mitotic-specific cyclin-B1-like)
- CCNB2 (cyclin B2)
- CCNE2 (cyclin E2)
- TPGS1 (tubulin polyglutamylase complex subunit 1)
- MAPRE1 (microtubule associated protein RP/EB family member 1)
- CCNA2 (cyclin A2)
- CCNF (cyclin F)
- CCNJ (cyclin J)
- MAPRE2 (microtubule associated protein RP/EB family member 2)
- CETN3 (centrin 3)
- IFT46 (intraflagellar transport 46)
- CCNA1 (cyclin A1)
- CCNO (cyclin O)
- CCND2 (cyclin D2)
- SPECC1L (sperm antigen with calponin homology and coiled-coil domains 1 like)
- CCDC81 (coiled-coil domain containing 81)
- C2CD3 (C2 domain containing 3 centriole elongation regulator)
- CCNB1 (cyclin B1)
- CCND1 (cyclin D1)
- HAUS3 (HAUS augmin like complex subunit 3)
- DCDC2B (doublecortin domain containing 2B)
- KIAA0753 (KIAA0753)
- IFT57 (intraflagellar transport 57)

Genes annotated directly: located in, IEA (46):
ACTR1B, AKAP9, ALDOB, BIRC6, CCDC61, CCDC88B, CCP110, CDC14A, CDK5RAP2, CEP43, CETN1, CETN2, CETN4, CIBAR1, CPLANE2, DYNLT4, EML4, FLOT1, IFT81, KNSTRN, KRT18, LOC615258, LRP1, MAP1S, MAP4,
MYO18A, MZT1, NDE1, NDEL1, NLRP3, NUBP1, NUBP2, PAX2, PCNT, PPP1CC, PPP1R42, SPAG8, TCP1, TPPP, TUBG1, TUBG2, TUBGCP2, TUBGCP3, TUBGCP4, TUBGCP5, TUBGCP6

Genes annotated directly: is active in, IEA (4):
CENPV, DIAPH3, LATS1, NEK7
